Phenotype: Aplasia/Hypoplasia of the abdominal wall musculature
Species: Homo sapiens
Database: Human Phenotype Ontology gene annotations
Description: Absence or underdevelopment of the abdominal musculature.
Identifier: HP:0010318
Synonyms: Absent/small abdominal wall muscles; Absent/underdeveloped abdominal wall muscles
Parent terms: is a Abnormal morphology of the abdominal musculature
Child terms with annotated genes: Aplasia of the abdominal wall musculature (1); Partial abdominal muscle agenesis (1); Hypoplasia of the abdominal wall musculature (3)

Genes with this phenotype in their diseases (30):
- CD96 (CD96 molecule): C syndrome (ORPHA:1308, occasional)
- RRAS2 (RAS related 2): Noonan syndrome (ORPHA:648, very frequent)
- MYH3 (myosin heavy chain 3): Autosomal recessive multiple pterygium syndrome (ORPHA:2990, frequent)
- GPC4 (glypican 4): Simpson-Golabi-Behmel syndrome (ORPHA:373, frequent)
- NRAS (NRAS proto-oncogene, GTPase): Noonan syndrome (ORPHA:648, very frequent)
- MCOLN1 (mucolipin TRP cation channel 1): Mucolipidosis type IV (ORPHA:578, very frequent)
- RAF1 (Raf-1 proto-oncogene, serine/threonine kinase): Noonan syndrome (ORPHA:648, very frequent); Noonan syndrome with multiple lentigines (ORPHA:500, occasional)
- FLNB (filamin B): Boomerang dysplasia (ORPHA:1263, frequent)
- RASA2 (RAS p21 protein activator 2): Noonan syndrome (ORPHA:648, very frequent)
- RMRP (RNA component of mitochondrial RNA processing endoribonuclease): Cartilage-hair hypoplasia (ORPHA:175, occasional)
- SOS1 (SOS Ras/Rac guanine nucleotide exchange factor 1): Noonan syndrome (ORPHA:648, very frequent)
- FBN1 (fibrillin 1): Shprintzen-Goldberg syndrome (ORPHA:2462, occasional)
- MRAS (muscle RAS oncogene homolog): Noonan syndrome (ORPHA:648, very frequent)
- GPC3 (glypican 3): Simpson-Golabi-Behmel syndrome (ORPHA:373, frequent)
- LZTR1 (leucine zipper like post translational regulator 1): Noonan syndrome (ORPHA:648, very frequent)
- RIT1 (Ras like without CAAX 1): Noonan syndrome (ORPHA:648, very frequent)
- SKI (SKI proto-oncogene): Shprintzen-Goldberg syndrome (ORPHA:2462, occasional)
- CANT1 (calcium activated nucleotidase 1): Desbuquois syndrome (ORPHA:1425, very frequent)
- XYLT1 (xylosyltransferase 1): Desbuquois syndrome (ORPHA:1425, very frequent)
- ATP7A (ATPase copper transporting alpha): Menkes disease (ORPHA:565, very frequent)
- KRAS (KRas proto-oncogene, GTPase): Noonan syndrome (ORPHA:648, very frequent)
- PTPN11 (protein tyrosine phosphatase non-receptor type 11): Noonan syndrome (ORPHA:648, very frequent); Noonan syndrome with multiple lentigines (ORPHA:500, occasional)
- CHRNG (cholinergic receptor nicotinic gamma subunit): Autosomal recessive multiple pterygium syndrome (ORPHA:2990, frequent)
- SPRED2 (sprouty related EVH1 domain containing 2): Noonan syndrome (ORPHA:648, very frequent)
- CSGALNACT1 (chondroitin sulfate N-acetylgalactosaminyltransferase 1): Desbuquois syndrome (ORPHA:1425, very frequent)
- SOS2 (SOS Ras/Rho guanine nucleotide exchange factor 2): Noonan syndrome (ORPHA:648, very frequent)
- CBL (Cbl proto-oncogene): Noonan syndrome (ORPHA:648, very frequent)
- RRAS (RAS related): Noonan syndrome (ORPHA:648, very frequent)
- BRAF (B-Raf proto-oncogene, serine/threonine kinase): Noonan syndrome (ORPHA:648, very frequent); Noonan syndrome with multiple lentigines (ORPHA:500, occasional)
- ACTG2 (actin gamma 2, smooth muscle): Familial visceral myopathy (ORPHA:2604, frequent)

Further genes annotated to more specific terms (5):
- CHRM3 (cholinergic receptor muscarinic 3)
- COLEC11 (collectin subfamily member 11)
- DIS3L2 (DIS3 like 3'-5' exoribonuclease 2)
- MANBA (mannosidase beta)
- SLC25A24 (solute carrier family 25 member 24)
